Organism: Homo sapiens
Source: miEAA, miRBase Seed family mature

microRNAs (1):
hsa-miR-3059-5p

microRNA set: UUCCUCU
